snrpn
Homo sapiens, Harmonizome dataset GeneRIF Biological Term Annotations

small nuclear ribonucleoprotein polypeptide N. The protein encoded by this gene is one polypeptide of a small nuclear ribonucleoprotein complex and belongs to the snRNP SMB/SMN family. The protein plays a role in pre-mRNA processing, possibly tissue-specific alternative splicing events. Although individual snRNPs are believed to recognize specific nucleic acid sequences through RNA-RNA base pairing, the specific role of this family member is unknown. The protein arises from a bicistronic transcript that also encodes a protein identified as the SNRPN upstream reading frame (SNURF). Multiple transcription initiation sites have been identified and extensive alternative splicing occurs in the 5' untranslated region. Additional splice variants have been described but sequences for the complete transcripts have not been determined. The 5' UTR of this gene has been identified as an imprinting center. Alternative splicing or deletion caused by a translocation event in this paternally-expressed region is responsible for Angelman syndrome or Prader-Willi syndrome due to parental imprint switch failure. [provided by RefSeq, Jul 2008] (NCBI Entrez Gene Database, 6638)

Set type: biological term
Association: gene-biological term associations from literature-supported statements describing functions of genes
Measurement: association by literature curation

Genes (5):
- H19 (H19 imprinted maternally expressed transcript)
- KCNQ1OT1 (KCNQ1 opposite strand/antisense transcript 1)
- MEG3 (maternally expressed 3)
- MTHFR (methylenetetrahydrofolate reductase)
- SNRPN (small nuclear ribonucleoprotein polypeptide N)
